beta-heterochromatin
Drosophila melanogaster, Gene Ontology annotations

A diffusely banded region of heterochromatin located between euchromatin and alpha-heterochromatin in the polytene chromosome chromocenter; normally replicated during polytenization.

Identifier: GO:0005722
Parent terms: is a pericentric heterochromatin; part of polytene chromosome chromocenter
Aspect: cellular component
Evidence codes: IDA direct assay

Genes annotated directly (1):
- XNP (XNP): colocalizes with, IDA PMID:20154359
